indole-3-acetaldehyde reductase (NADH) activity
Candida albicans SC5314, Gene Ontology annotations

Catalysis of the reaction: indole-3-ethanol + NAD+ = (indol-3-yl)acetaldehyde + H+ + NADH.

Identifier: GO:0047018
Parent terms: is a alcohol dehydrogenase (NAD+) activity
Aspect: molecular function
Evidence codes: IEA electronic annotation

Genes annotated directly (1):
- CAALFM_C703350CA (aldo-keto reductase superfamily protein): enables, IEA
